microRNA set: GO0001755 neural crest cell migration
Species: Mus musculus
Database: miEAA, miRWalk GO mature

microRNAs (29):
mmu-miR-324-5p mmu-miR-362-5p mmu-miR-425-5p mmu-miR-471-5p mmu-miR-466h-5p mmu-miR-149-5p mmu-miR-200a-3p mmu-miR-301b-3p mmu-miR-324-3p mmu-miR-200c-3p mmu-miR-192-5p mmu-miR-15a-5p mmu-miR-34b-5p mmu-miR-19b-3p mmu-miR-429-3p mmu-miR-326-3p mmu-miR-7b-5p mmu-miR-26b-5p mmu-miR-26a-5p mmu-miR-141-3p mmu-miR-181a-5p mmu-miR-125b-5p mmu-miR-541-5p mmu-miR-24-3p mmu-miR-182-5p
mmu-miR-17-5p mmu-miR-200b-3p mmu-miR-215-5p mmu-let-7b-5p
